Organism: Candida albicans SC5314
Source: Gene Ontology annotations
Aspect: biological process
Evidence codes: IMP mutant phenotype

Genes annotated directly (4):
- LAC1 (Lac1p): acts upstream of or within, IMP PMID:22211636
- PAN1 (Pan1p): acts upstream of or within, IMP PMID:17431925
- LAG1 (sphingosine N-acyltransferase): acts upstream of or within, IMP PMID:22211636
- ARL1 (Arf family GTPase): acts upstream of or within, IMP PMID:28192532

Further genes annotated to more specific terms (1):
ACF2

GO term: unidimensional cell growth
The process in which a cell irreversibly increases in size in one [spatial] dimension or along one axis, resulting in the morphogenesis of the cell.
Identifier: GO:0009826
Synonyms: cell growth along one axis; cell growth in one dimension; cell morphogenesis by unidimensional growth; polar cell growth; polarized cell growth
Parent terms: is a cell morphogenesis; is a cell growth; is a developmental growth involved in morphogenesis
Child terms with annotated genes: bipolar cell growth (1)
